Organism: Homo sapiens
Source: Harmonizome dataset GO Biological Process Annotations 2025
Set type: biological process
Association: gene-biological process associations from curated gene annotations
Measurement: association by literature curation

Genes (14):
ABCB11, ABCD1, ABCD2, AKT1, AKT2, IRS1, IRS2, LONP2, MFSD2A, MTLN, PLIN5, PPARA, TWIST1, TYSND1

Gene set: regulation of fatty acid beta-oxidation
Any process that modulates the frequency, rate or extent of fatty acid bbeta-oxidation. (Gene Ontology, GO_0031998)
Link: http://amigo.geneontology.org/amigo/term/GO:0031998
